GO term: alpha helical protein insertion into mitochondrial outer membrane
Species: Mus musculus
Database: Gene Ontology annotations
Description: The import of alpha helical and tail-anchored proteins from the cytosol and their insertion into the mitochondrial outer membrane.
Identifier: GO:7770059
Parent terms: is a intracellular protein transport; is a protein insertion into mitochondrial outer membrane; is a protein localization to mitochondrion; is a protein localization to membrane; is a mitochondrial protein import pathway
Aspect: biological process
Evidence codes: IEA electronic annotation; ISO sequence orthology

Genes annotated directly (3):
- Mtch1 (mitochondrial carrier 1): involved in, IEA; ISO
- Mtch2 (mitochondrial carrier 2): involved in, IEA; ISO
- Tomm70a (translocase of outer mitochondrial membrane 70A): involved in, IEA; ISO
